PNRC1 (Homo sapiens): relations recorded in MSigDB transcription factor motif sets

PNRC1 has its expression controlled by ATF2; ATF3; ATF4; CDX2; CREB1; E4F1; ESRRA; FOXA1; FOXD1; FOXF2; FOXO4; HSF1; JUN; LEF1; MAF; MAZ; NRF1; PAX3; PCBP1; SOX9; SP1.